Disease: autosomal dominant nonsyndromic deafness 2A
Species: Caenorhabditis elegans
Database: Alliance of Genome Resources disease annotations
Description: An autosomal dominant nonsyndromic deafness that is characterized by high frequency progressive hearing loss and has material basis in mutation in the KCNQ4 gene on chromosome 1p34.2.
Identifier: DOID:0110558
Synonyms: autosomal dominant deafness 2A; AUTOSOMAL DOMINANT NONSYNDROMIC HEARING LOSS 2A; DFNA2A; DFNA 2 nonsyndromic hearing loss; KCNQ4-related condition
Parent terms: is a autosomal dominant nonsyndromic deafness
Evidence codes: IEA electronic annotation

Associated genes (1):
- kqt-1 (Potassium voltage-gated channel subfamily KQT member 5): implicated via orthology, IEA based on KCNQ4 (Hsa)
